Organism: Caenorhabditis elegans
Source: WormEnrichr library Coexpression Predicted GO Biological Process 2018
Set type: genes predicted for the term from their co-expression with genes already linked to it

Genes (151):
aat-3, abl-1, aex-3, afd-1, ain-2, ajm-1, alg-1, amph-1, apa-2, apl-1, arf-1, atf-2, atgp-1, blmp-1, C17H11.6, ced-11, ceh-20, cfi-1, cfz-2, chd-3, clec-78, coh-1, col-76, col-99, crb-1,
crt-1, cst-1, cst-2, cwn-1, cyn-5, cysl-1, daf-3, dct-1, ddr-1, deb-1, dep-1, dgn-1, dlg-1, dnj-7, dpy-17, dpy-27, dys-1, ebax-1, egl-19, egl-30, egl-44, egl-46, elks-1, epg-7, eps-8,
eya-1, F43B10.1, F47G4.4, ftt-2, gap-2, gei-4, gid-2, gldi-4, gpb-1, grdn-1, grh-1, hbl-1, hda-4, hid-1, hlb-1, hlh-30, hrpa-2, hsp-3, hst-3.2, jac-1, jmjd-3.1, kal-1, kin-20, klc-2, kpc-1,
lam-2, ldb-1, let-2, let-526, lgl-1, lin-10, lin-14, lin-17, lin-66, lrch-1, mab-20, madd-2, mak-2, mec-8, mig-10, mig-15, mig-6, myrf-2, nhr-25, nhr-3, nhr-49, nsy-1, ntl-2.1, pat-4, pdi-2,
pha-4, pix-1, pkn-1, plx-2, ptp-3, ptrn-1, puf-9, R09E10.5, rei-2, rgl-1, rho-1, sax-3, sdn-1, sec-16A.2, sek-1, shn-1, siah-1, sid-3, sli-1, slo-1, slt-1, sma-9, spc-1, sqt-3, sup-12,
sup-26, sup-37, syd-2, syg-1, syg-2, T04B8.5, tln-1, toca-1, tpa-1, ttx-1, tub-2, unc-112, unc-33, unc-44, unc-5, unc-51, unc-53, unc-6, unc-70, unc-73, unc-83, unc-84, zag-1, zfh-2, zipt-7.2,
zoo-1

Gene list: positive regulation of protein secretion (GO:0050714)
